# protein dephosphorylation

Organism: Homo sapiens
Source: Harmonizome dataset GO Biological Process Annotations 2015
Set type: biological process

The process of removing one or more phosphoric residues from a protein. (Gene Ontology, GO_0006470)

Genes (150):
- PHPT1 (phosphohistidine phosphatase 1)
- NCK1 (NCK adaptor protein 1)
- PTPN5 (protein tyrosine phosphatase non-receptor type 5)
- UBASH3B (ubiquitin associated and SH3 domain containing B)
- PTPRT (protein tyrosine phosphatase receptor type T)
- PPP2R3A (protein phosphatase 2 regulatory subunit B''alpha)
- RPRD1A (regulation of nuclear pre-mRNA domain containing 1A)
- DUSP1 (dual specificity phosphatase 1)
- LHPP (phospholysine phosphohistidine inorganic pyrophosphate phosphatase)
- PTP4A1 (protein tyrosine phosphatase 4A1)
- SBF1 (SET binding factor 1)
- PPEF1 (protein phosphatase with EF-hand domain 1)
- CTTNBP2NL (CTTNBP2 N-terminal like)
- PTPRC (protein tyrosine phosphatase receptor type C)
- PTPN21 (protein tyrosine phosphatase non-receptor type 21)
- DUSP3 (dual specificity phosphatase 3)
- PPP2R1A (protein phosphatase 2 scaffold subunit Aalpha)
- CDC25B (cell division cycle 25B)
- PTPN20 (protein tyrosine phosphatase non-receptor type 20)
- PTPRS (protein tyrosine phosphatase receptor type S)
- CTDP1 (CTD phosphatase 1)
- DUSP8 (dual specificity phosphatase 8)
- MDP1 (magnesium dependent phosphatase 1)
- PDXP (pyridoxal phosphatase)
- PTPN7 (protein tyrosine phosphatase non-receptor type 7)
- PTPN2 (protein tyrosine phosphatase non-receptor type 2)
- MTMR4 (myotubularin related protein 4)
- PTPRF (protein tyrosine phosphatase receptor type F)
- DUSP10 (dual specificity phosphatase 10)
- RPRD1B (regulation of nuclear pre-mRNA domain containing 1B)
- MTMR7 (myotubularin related protein 7)
- PPP1CA (protein phosphatase 1 catalytic subunit alpha)
- PTPRU (protein tyrosine phosphatase receptor type U)
- PTPN12 (protein tyrosine phosphatase non-receptor type 12)
- PTPN9 (protein tyrosine phosphatase non-receptor type 9)
- DUSP6 (dual specificity phosphatase 6)
- PPP1CB (protein phosphatase 1 catalytic subunit beta)
- PPM1F (protein phosphatase, Mg2+/Mn2+ dependent 1F)
- MTMR14 (myotubularin related protein 14)
- PTPRE (protein tyrosine phosphatase receptor type E)
- PPP2R2A (protein phosphatase 2 regulatory subunit Balpha)
- PTPRO (protein tyrosine phosphatase receptor type O)
- DUSP5 (dual specificity phosphatase 5)
- PPP5C (protein phosphatase 5 catalytic subunit)
- DUSP18 (dual specificity phosphatase 18)
- BTRC (beta-transducin repeat containing E3 ubiquitin protein ligase)
- PTPN6 (protein tyrosine phosphatase non-receptor type 6)
- MTMR6 (myotubularin related protein 6)
- PTPRM (protein tyrosine phosphatase receptor type M)
- DUSP16 (dual specificity phosphatase 16)
- CDC25C (cell division cycle 25C)
- PPP4R3B (protein phosphatase 4 regulatory subunit 3B)
- ILKAP (ILK associated serine/threonine phosphatase)
- PTEN (phosphatase and tensin homolog)
- BCL2 (BCL2 apoptosis regulator)
- PPM1A (protein phosphatase, Mg2+/Mn2+ dependent 1A)
- PTPRB (protein tyrosine phosphatase receptor type B)
- PPP2CA (protein phosphatase 2 catalytic subunit alpha)
- DUSP21 (dual specificity phosphatase 21)
- EYA4 (EYA transcriptional coactivator and phosphatase 4)
- CTDSP2 (CTD small phosphatase 2)
- PPM1J (protein phosphatase, Mg2+/Mn2+ dependent 1J)
- PTPN22 (protein tyrosine phosphatase non-receptor type 22)
- TIMM50 (translocase of inner mitochondrial membrane 50)
- DUSP11 (dual specificity phosphatase 11)
- PTPN4 (protein tyrosine phosphatase non-receptor type 4)
- MTMR8 (myotubularin related protein 8)
- SSH3 (slingshot protein phosphatase 3)
- PPEF2 (protein phosphatase with EF-hand domain 2)
- PTPRN (protein tyrosine phosphatase receptor type N)
- SDHAF2 (succinate dehydrogenase complex assembly factor 2)
- DUSP14 (dual specificity phosphatase 14)
- PDP1 (pyruvate dehydrogenase phosphatase catalytic subunit 1)
- PTPRN2 (protein tyrosine phosphatase receptor type N2)
- RNGTT (RNA guanylyltransferase and 5'-phosphatase)
- PTPRR (protein tyrosine phosphatase receptor type R)
- PPM1E (protein phosphatase, Mg2+/Mn2+ dependent 1E)
- TPTE (transmembrane phosphatase with tensin homology)
- PGP (phosphoglycolate phosphatase)
- DUSP26 (dual specificity phosphatase 26)
- SSH1 (slingshot protein phosphatase 1)
- SSU72 (SSU72 homolog, RNA polymerase II CTD phosphatase)
- PPP3CA (protein phosphatase 3 catalytic subunit alpha)
- DUSP4 (dual specificity phosphatase 4)
- DUSP19 (dual specificity phosphatase 19)
- CDC25A (cell division cycle 25A)
- PPP4R3A (protein phosphatase 4 regulatory subunit 3A)
- STYX (serine/threonine/tyrosine interacting protein)
- EYA1 (EYA transcriptional coactivator and phosphatase 1)
- TPTE2 (transmembrane phosphoinositide 3-phosphatase and tensin homolog 2)
- PDP2 (pyruvate dehydrogenase phosphatase catalytic subunit 2)
- CDC14B (cell division cycle 14B)
- DUSP22 (dual specificity phosphatase 22)
- PTPRG (protein tyrosine phosphatase receptor type G)
- PTPRZ1 (protein tyrosine phosphatase receptor type Z1)
- STYXL2 (serine/threonine/tyrosine interacting like 2)
- PPP1CC (protein phosphatase 1 catalytic subunit gamma)
- PTP4A3 (protein tyrosine phosphatase 4A3)
- PTPN3 (protein tyrosine phosphatase non-receptor type 3)
- DUSP9 (dual specificity phosphatase 9)
- PTPDC1 (protein tyrosine phosphatase domain containing 1)
- PTPRA (protein tyrosine phosphatase receptor type A)
- PTPN13 (protein tyrosine phosphatase non-receptor type 13)
- MTMR3 (myotubularin related protein 3)
- PPM1B (protein phosphatase, Mg2+/Mn2+ dependent 1B)
- PPP6C (protein phosphatase 6 catalytic subunit)
- DUSP29 (dual specificity phosphatase 29)
- PTPMT1 (protein tyrosine phosphatase mitochondrial 1)
- PPP1R12A (protein phosphatase 1 regulatory subunit 12A)
- SSH2 (slingshot protein phosphatase 2)
- CDC14A (cell division cycle 14A)
- PPM1L (protein phosphatase, Mg2+/Mn2+ dependent 1L)
- DUSP15 (dual specificity phosphatase 15)
- PLPP1 (phospholipid phosphatase 1)
- EYA2 (EYA transcriptional coactivator and phosphatase 2)
- DUSP13B (dual specificity phosphatase 13B)
- CDKN3 (cyclin dependent kinase inhibitor 3)
- ACP1 (acid phosphatase 1)
- STYXL1 (serine/threonine/tyrosine interacting like 1)
- PHLPP2 (PH domain and leucine rich repeat protein phosphatase 2)
- PPM1K (protein phosphatase, Mg2+/Mn2+ dependent 1K)
- MTMR2 (myotubularin related protein 2)
- PPM1D (protein phosphatase, Mg2+/Mn2+ dependent 1D)
- PTPN1 (protein tyrosine phosphatase non-receptor type 1)
- DNAJC6 (DnaJ heat shock protein family (Hsp40) member C6)
- DUSP28 (dual specificity phosphatase 28)
- PTPN14 (protein tyrosine phosphatase non-receptor type 14)
- PTPN11 (protein tyrosine phosphatase non-receptor type 11)
- PPM1G (protein phosphatase, Mg2+/Mn2+ dependent 1G)
- PTPRK (protein tyrosine phosphatase receptor type K)
- PTPN23 (protein tyrosine phosphatase non-receptor type 23)
- EYA3 (EYA transcriptional coactivator and phosphatase 3)
- MTMR1 (myotubularin related protein 1)
- PPP2CB (protein phosphatase 2 catalytic subunit beta)
- FBXW11 (F-box and WD repeat domain containing 11)
- PTPN18 (protein tyrosine phosphatase non-receptor type 18)
- DUSP7 (dual specificity phosphatase 7)
- RPAP2 (RNA polymerase II associated protein 2)
- PTPRJ (protein tyrosine phosphatase receptor type J)
- PTPRD (protein tyrosine phosphatase receptor type D)
- PPM1M (protein phosphatase, Mg2+/Mn2+ dependent 1M)
- DUSP2 (dual specificity phosphatase 2)
- PPP3CB (protein phosphatase 3 catalytic subunit beta)
- CTDSP1 (CTD small phosphatase 1)
- DUSP23 (dual specificity phosphatase 23)
- MTM1 (myotubularin 1)
- DUSP12 (dual specificity phosphatase 12)
- DAPP1 (dual adaptor of phosphotyrosine and 3-phosphoinositides 1)
- PTP4A2 (protein tyrosine phosphatase 4A2)
- CTDNEP1 (CTD nuclear envelope phosphatase 1)

Link: http://amigo.geneontology.org/amigo/term/GO:0006470
